complement receptor mediated signaling pathway
Rattus norvegicus, Gene Ontology annotations

The series of molecular signals generated as a consequence of a component of the complement pathway binding to a complement receptor. Such components include both whole complement proteins and fragments of complement proteins generated through the activity of the complement pathway.

Identifier: GO:0002430
Synonyms: complement receptor mediated signalling pathway
Parent terms: is a immune response-activating cell surface receptor signaling pathway
Child terms with annotated genes: complement component C5a signaling pathway (4)
Aspect: biological process
Evidence codes: IBA biological aspect of ancestor; IEA electronic annotation; ISO sequence orthology; ISS sequence or structural similarity

Genes annotated directly (8):
- Akt1 (AKT serine/threonine kinase 1): involved in, ISO
- C3 (complement C3): involved in, ISO
- C3ar1 (complement C3a receptor 1): involved in, IBA; ISO
- C5ar1 (complement C5a receptor 1): involved in, IBA; ISO
- Cr2 (complement C3d receptor 2): involved in, IEA
- Gpld1 (glycosylphosphatidylinositol specific phospholipase D1): involved in, ISS; ISO
- Itgam (integrin subunit alpha M): involved in, ISO
- Rgcc (regulator of cell cycle): involved in, IBA; ISO

Genes annotated directly: involved in, IBA (7):
Fpr2l1 Fpr2l3 Rgccl1 Cmklr1 C5ar2 Fpr2 Fpr1

Further genes annotated to more specific terms (1):
Blvra
